Organism: Drosophila melanogaster
Source: FlyEnrichr library GO Biological Process GeneRIF Predicted zscore
Set type: genes predicted for the term from their co-expression with genes already linked to it

Genes (10):
- U2af50 (U2 small nuclear riboprotein auxiliary factor 50)
- Prp40 (pre-mRNA processing factor 40)
- hyx (hyrax)
- thoc5 (thoc5)
- Uba2 (Ubiquitin-like activating enzyme 2)
- Cpsf100 (Cleavage and polyadenylation specificity factor 100)
- Bub3 (Bub3)
- Prp19 (Pre-RNA processing factor 19)
- Caf1-55 (Chromatin assembly factor 1, p55 subunit)
- HDAC3 (Histone deacetylase 3)

Gene list: programmed cell death involved in cell development (GO:0010623)
